Tcf7l1 (transcription factor 7 like 1 (T cell specific, HMG box))
Mus musculus, TFLink, small-scale evidence

Targets (44):
- Acta2 (actin alpha 2, smooth muscle, aorta): inferred by curator [TRRUST]; PMID 29087512, 12663487
- Adipoq (adiponectin, C1Q and collagen domain containing): inferred by curator [TRRUST]; PMID 18669923, 29087512
- Aicda (activation-induced cytidine deaminase): inferred by curator [TRRUST]; PMID 29087512, 24747958
- Atxn3 (ataxin 3): chromatin immunoprecipitation assay, inferred by curator [GTRD, TRRUST]; PMID 15233999, 29087512, 27924024
- Ccl21a (C-C motif chemokine ligand 21 (serine)): inferred by curator [TRRUST]; PMID 29087512, 20022378
- Ccl21b (C-C motif chemokine ligand 21B (leucine)): inferred by curator [TRRUST]; PMID 29087512, 20022378
- Ccl21c: inferred by curator [TRRUST]; PMID 29087512, 20022378
- Ccnd3 (cyclin D3): inferred by curator [TRRUST]; PMID 29087512, 15367695
- Cd19 (CD19 antigen): chromatin immunoprecipitation assay, inferred by curator [GTRD, TRRUST]; PMID 29087512, 27924024, 20022378
- Cd5 (CD5 antigen): inferred by curator [TRRUST]; PMID 29087512, 15001710
- Cd7 (CD7 antigen): inferred by curator [TRRUST]; PMID 29087512, 18355446
- Cd79a (CD79A antigen (immunoglobulin-associated alpha)): inferred by curator [TRRUST]; PMID 12446773, 29087512, 12415115
- Cdh1 (cadherin 1): inferred by curator [TRRUST]; PMID 29087512, 11309385, 23555842
- Cdkn1a (cyclin dependent kinase inhibitor 1A): inferred by curator [TRRUST]; PMID 18211587, 29087512
- Ckm (creatine kinase, muscle): inferred by curator [TRRUST]; PMID 18211587, 29087512
- Cldn4 (claudin 4): inferred by curator [TRRUST]; PMID 29087512, 21325057
- Col2a1 (collagen, type II, alpha 1): inferred by curator [TRRUST]; PMID 19828133, 29087512
- Ebf1 (early B cell factor 1): chromatin immunoprecipitation assay, inferred by curator [GTRD, TRRUST]; PMID 12477815, 18538592, 27924024, 29087512, 17101802
- Epb42 (erythrocyte membrane protein band 4.2): inferred by curator [TRRUST]; PMID 16800816, 29087512
- Esrrb (estrogen related receptor, beta): inferred by curator [TRRUST]; PMID 29087512, 18483421
- Foxo1 (forkhead box O1): inferred by curator [TRRUST]; PMID 21972416, 29087512
- Foxp3 (forkhead box P3): inferred by curator [TRRUST]; PMID 21131965, 29087512
- Id1 (inhibitor of DNA binding 1, HLH protein): chromatin immunoprecipitation assay, inferred by curator [GTRD, TRRUST]; PMID 17490644, 29087512, 27924024
- Igk (immunoglobulin kappa chain complex): inferred by curator [TRRUST]; PMID 1714414, 12415115, 9671474, 22544934, 29087512; inferred by curator [TRRUST]; PMID 1714414, 12415115, 9671474, 22544934, 29087512
- Igkv10-96 (immunoglobulin kappa variable 10-96): inferred by curator [TRRUST]; PMID 1714414, 12415115, 9671474, 22544934, 29087512
- Igll1 (immunoglobulin lambda-like polypeptide 1): inferred by curator [TRRUST]; PMID 29087512, 12415115
- Insm1 (insulinoma-associated 1): inferred by curator [TRRUST]; PMID 29087512, 17300785
- Kit (Kit proto-oncogene receptor tyrosine kinase): inferred by curator [TRRUST]; PMID 29087512, 12239153
- Lef1 (lymphoid enhancer binding factor 1): inferred by curator [TRRUST]; PMID 22573616, 29087512
- Myl2 (myosin, light polypeptide 2, regulatory, cardiac, slow): inferred by curator [TRRUST]; PMID 29087512, 8394227
- Nanog (Nanog homeobox): inferred by curator [TRRUST]; PMID 21402155, 16894029, 29087512, 18483421
- Neurog1 (neurogenin 1): inferred by curator [TRRUST]; PMID 24832538, 29087512
- Notch1 (notch 1): inferred by curator [TRRUST]; PMID 19605688, 29087512
- Nr0b2 (nuclear receptor subfamily 0, group B, member 2): inferred by curator [TRRUST]; PMID 14627819, 29087512
- Nr5a2 (nuclear receptor subfamily 5, group A, member 2): chromatin immunoprecipitation assay, inferred by curator [GTRD, TRRUST]; PMID 24648413, 29087512, 27924024
- Pax5 (paired box 5): inferred by curator [TRRUST]; PMID 12477815, 29087512, 18538592
- Ptcra (pre T cell antigen receptor alpha): inferred by curator [TRRUST]; PMID 29087512, 11490000
- Smarcc1 (SWI/SNF related BAF chromatin remodeling complex subunit C1): chromatin immunoprecipitation assay, inferred by curator [GTRD, TRRUST]; PMID 15016815, 29087512, 27924024
- Tcl1 (T cell lymphoma breakpoint 1): inferred by curator [TRRUST]; PMID 29087512, 18483421
- Tcra (T cell receptor alpha chain): inferred by curator [TRRUST]; PMID 12566462, 29087512
- Tpt1 (tumor protein, translationally-controlled 1): chromatin immunoprecipitation assay, inferred by curator [GTRD, TRRUST]; PMID 18941177, 29087512, 27924024
- Ube2i (ubiquitin-conjugating enzyme E2I): chromatin immunoprecipitation assay, inferred by curator [GTRD, TRRUST]; PMID 27924024, 29087512, 10497239
- Ung (uracil DNA glycosylase): inferred by curator [TRRUST]; PMID 29087512, 24747958
- Vcam1 (vascular cell adhesion molecule 1): inferred by curator [TRRUST]; PMID 23042815, 29087512
